Organism: Homo sapiens
Source: ChEA3 tissue library, adipose
Content: genes co-expressed with the factor in samples of this tissue

Co-expressed genes (300):
SLC24A1, SCAF8, RBM33, GOLGA2P5, ZSCAN29, ZNF510, AKAP11, STAG3L2, UBXN7, ZNF528, MIDEAS, STRN, HDAC4, DOP1A, NFAT5, DELEC1, ZFYVE16, ZNF43, SNX29, NOM1, SPTLC3, ERBIN, CEP85L, KIF2A, CTD-2265D6.2,
HELZ, ZNF641, GTF2IRD2, SRBD1, NXPE3, MON2, NPHP3, LA16C-431H6.6, NOL9, MARK3, CEP104, TMEM213, HIPK1, MRE11, TSHZ1, LNX2, ZNF587, ASAP2, CNOT1, PIGM, ACOT11, ARHGAP10, RP11-315D16.2, ZNF621, PLEKHG1,
SLC12A6, APC, HPSE, PJA2, TUBD1, LYSMD3, CCDC127, METTL8, XRN1, CH17-64J14.4, HOOK3, ABCA13, GOLGB1, IPO8, ZSCAN2, MTERF4, CABP4, ZNF292, MTATP6P2, UBE4B, RP11-449H3.3, RP11-705C15.2, ASH1L, NCBP1, METTL6,
KMT2C, FLCN, GDPD1, DHODH, ARID2, CHD6, ZNF264, BOD1L1, HIVEP2, PBX1, BDP1, DCDC2, PARD6G, PIGA, DNAH1, MAML2, AKAP19, THAP12P2, TPR, PPP1R26P4, RP11-325P15.1, MRPS21P1, AC004158.1, XK, C2CD5,
OAZ3, PCDHGB2, AFF1, USF3, UBQLNL, CTC-281F24.3, BLTP1, ELK4, RPRD2, TSTD2, RP11-424C20.2, TUT4, ICE1, WNK1, TRIM13, NF1, SIK3, DUSP11, FSD1, PCM1, MED13L, ZCCHC2, PEAK1, AKAP9, SLC38A6,
AC006116.27, MFN1, NR2C2, UTRN, ZNF471, HERC2, NSD3, PLEKHA5, ATF7IP, SPEF2, VSIG2, PHF3, ALPK1, CUL9, CRYBG3, CFLAR, ZSCAN30, KMT2A, CRPPA, PEX13, MDM4, PHC3, UBN2, STUM, NRDE2,
ZNF347, BRWD3, NFE2L3, USP24, SH3D19, ZNF623, UBIAD1, FAM106A, RP5-877J2.1, RCHY1, JMJD1C, FBXW11, NPIPB4, CBLB, LYST, TCEANC2, FBXW12, WDR33, PARP4, MYCBP2, SETX, VPS13B, RSF1, TTC3, NBPF19,
TEAD1, CTD-3088G3.8, CDC42BPA, MPV17L, FAM86C2P, SCAI, SCAF11, TRMT10B, EFHC1, CH17-472G23.4, DGKH, SLC67A1-AS, WDR76, AGO3, MTR, QSER1, TMEM154, ASXL2, STARD9, RNF213, MACF1, CHD9, GON4L, KAT6B, RBM28,
RABGAP1L, IQGAP1, SLFN12L, CTD-2245F17.3, SMG1, SHPRH, ZNF431, CFAP69, ALMS1, NKAP, GIGYF2, RP11-274B21.1, ZNF280D, DICER1, VPS13C, PLEKHM3, RP11-488C13.1, SYNRG, ABI2, BICRAL, ATG2B, ZKSCAN8, ZNF470, ZNF667, HRK,
CPLANE1, SWAP70, ZNF708, ZNF507, ZNF318, NRF1, BRAF, KDM5A, FAUP1, ZBTB37, EP300, SLC30A4, ARHGEF12, LPP, RAB11FIP1P1, ALG11, GOLGA8R, UBR5, CD302, KIF1B, CAPS2, NPAT, B4GALNT2, AVL9, BRD10,
ZNF841, GOLGA4, MKLN1, FMO5, SECISBP2L, AL354822.1, TCAF2, DDHD1, AHCTF1, ATF1, NCOA2, POTEC, ZNF493, PIK3C2A, WDFY2, USP9X, PCDHB13, CEP350, CLASP2, ANKRD36B, FBXL20, LATS1, BTBD7, HERC1, TOGARAM1,
ZNF141, CBFA2T2, ANKHD1, GABPB2, FGD4, CCDC30, TIGD2, ADAMTS5, LRIG2, GAB1, DZIP3, PPIP5K2, CLASP1, KIDINS220, KMT2E, MLH3, RIF1, PDGFC, SPG11, CCDC186, VPS13D, NIPBL, SP1, PRDM5, PIKFYVE

Transcription factor: ZKSCAN1 (zinc finger with KRAB and SCAN domains 1)
